Organism: Bos taurus
Source: Gene Ontology annotations
Aspect: biological process
Evidence codes: IBA biological aspect of ancestor; IEA electronic annotation; ISS sequence or structural similarity

Genes annotated directly (7):
- IFIT2 (interferon induced protein with tetratricopeptide repeats 2): involved in, IBA; IEA
- LOC100139670 (interferon-induced protein with tetratricopeptide repeats 1): involved in, IBA; IEA
- MARCHF2 (membrane associated ring-CH-type finger 2): involved in, ISS
- NMB (neuromedin B): involved in, IEA; ISS
- PBLD (phenazine biosynthesis like protein domain containing): involved in, ISS; IEA
- SENP7 (SUMO specific peptidase 7): involved in, ISS; IEA
- SERINC3 (serine incorporator 3): involved in, ISS

Genes annotated directly: involved in, IEA (45):
AKAP1 ATAD3A CXCL10 DHX15 DHX16 DUOX1 DUS2 EIF2AK2 HERC5 IFIH1 IFIT3 KAT2A MBL2 MID2 MYO1F NLRP1 NMBR OTUD4 PDE12 PML RELA RNF135 SMARCA5 STING1 SYK
TBK1 TMEM120A TRAF6 TRIM10 TRIM14 TRIM15 TRIM26 TRIM28 TRIM32 TRIM35 TRIM59 TRIM6 TRIM62 TRIM65 TRIM7 TRIM8 UAP1 UBL7 USP20 ZDHHC1

Genes annotated directly: involved in, IBA (4):
- OAS1Y (2',5'-oligoadenylate synthetase 1, 40/46kDa)
- OAS2 (2'-5'-oligoadenylate synthetase 2)
- OAS1X (2',5'-oligoadenylate synthetase 1, 40/46kDa)
- OASL (2'-5'-oligoadenylate synthetase like)

GO term: antiviral innate immune response
A defense response against viruses mediated through an innate immune response. An innate immune response is mediated by germline encoded components that directly recognize components of potential pathogens.
Identifier: GO:0140374
Parent terms: is a innate immune response; is a defense response to virus
